Organism: Homo sapiens
Source: miEAA, miRTarBase mature

microRNAs (144):
hsa-miR-1304-5p hsa-miR-1277-5p hsa-miR-7854-3p hsa-miR-103a-3p hsa-miR-6739-5p hsa-miR-3120-3p hsa-miR-2277-3p hsa-miR-4700-3p hsa-miR-4725-3p hsa-miR-4710 hsa-miR-4712-5p hsa-miR-378a-3p hsa-miR-873-5p hsa-miR-4498 hsa-miR-6882-3p hsa-miR-3649 hsa-miR-766-5p hsa-miR-6825-5p hsa-miR-483-5p hsa-miR-3153 hsa-miR-603 hsa-miR-939-5p hsa-miR-590-5p hsa-miR-7157-5p hsa-miR-527
hsa-miR-6780b-5p hsa-miR-28-3p hsa-miR-5787 hsa-miR-762 hsa-miR-95-5p hsa-miR-6829-5p hsa-miR-1255a hsa-miR-8067 hsa-miR-544a hsa-miR-6511b-5p hsa-miR-3679-5p hsa-miR-6776-5p hsa-miR-4654 hsa-miR-6745 hsa-miR-107 hsa-miR-3529-5p hsa-miR-6768-5p hsa-miR-30c-5p hsa-miR-3150a-3p hsa-miR-2861 hsa-miR-6504-3p hsa-miR-3616-3p hsa-miR-4433b-3p hsa-miR-1185-5p hsa-miR-8066
hsa-miR-4769-5p hsa-miR-4495 hsa-miR-4763-3p hsa-miR-8072 hsa-miR-302c-5p hsa-miR-544b hsa-miR-92a-2-5p hsa-miR-3143 hsa-miR-5191 hsa-miR-6799-5p hsa-miR-4802-5p hsa-miR-542-3p hsa-miR-3924 hsa-miR-6865-5p hsa-miR-491-5p hsa-miR-411-3p hsa-miR-4505 hsa-miR-1207-5p hsa-miR-24-3p hsa-miR-4670-3p hsa-miR-3960 hsa-miR-6766-5p hsa-miR-4501 hsa-miR-6763-5p hsa-miR-379-3p
hsa-miR-30a-5p hsa-miR-765 hsa-miR-6811-5p hsa-miR-148a-5p hsa-miR-379-5p hsa-miR-8485 hsa-miR-4310 hsa-miR-21-5p hsa-miR-6894-5p hsa-miR-6733-5p hsa-miR-6728-5p hsa-miR-2276-3p hsa-miR-4721 hsa-miR-4435 hsa-miR-484 hsa-miR-30e-5p hsa-miR-2110 hsa-miR-656-3p hsa-miR-7150 hsa-miR-4492 hsa-miR-4736 hsa-miR-7162-3p hsa-miR-518a-5p hsa-miR-4433a-3p hsa-miR-6756-5p
hsa-miR-380-3p hsa-miR-329-3p hsa-miR-30b-5p hsa-miR-331-3p hsa-miR-1228-3p hsa-miR-3175 hsa-miR-1293 hsa-miR-4271 hsa-miR-6742-3p hsa-miR-6804-5p hsa-miR-504-3p hsa-miR-1343-5p hsa-miR-577 hsa-miR-6134 hsa-miR-770-5p hsa-miR-769-5p hsa-miR-8055 hsa-miR-491-3p hsa-miR-6815-5p hsa-miR-153-5p hsa-miR-5187-5p hsa-miR-4504 hsa-miR-4446-3p hsa-miR-548e-5p hsa-miR-7154-3p
hsa-miR-661 hsa-miR-6789-3p hsa-miR-6874-3p hsa-miR-2467-3p hsa-miR-3927-3p hsa-miR-363-5p hsa-miR-1286 hsa-miR-4483 hsa-miR-148b-5p hsa-miR-6831-5p hsa-miR-7855-5p hsa-miR-1255b-5p hsa-miR-5001-5p hsa-miR-6846-3p hsa-miR-4772-3p hsa-miR-362-3p hsa-miR-4680-5p hsa-miR-1226-5p hsa-miR-30d-5p

microRNA set: HIC2
